Organism: Homo sapiens
Source: Harmonizome dataset HPO Gene-Disease Associations
Set type: phenotype
Association: gene-phenotype associations by mapping disease genes to disease phenotypes
Measurement: association by data aggregation

Genes (10):
- TMCO1 (transmembrane and coiled-coil domains 1)
- DHCR7 (7-dehydrocholesterol reductase)
- RAB3GAP2 (RAB3 GTPase activating non-catalytic protein subunit 2)
- SF3B4 (splicing factor 3b subunit 4)
- EZH2 (enhancer of zeste 2 polycomb repressive complex 2 subunit)
- ASXL1 (ASXL transcriptional regulator 1)
- ARX (aristaless related homeobox)
- SMAD4 (SMAD family member 4)
- RAB3GAP1 (RAB3 GTPase activating protein catalytic subunit 1)
- PIEZO2 (piezo type mechanosensitive ion channel component 2)

Set: overlapping toe
Describes a foot digit resting on the dorsal surface of an adjacent digit when the foot is at rest. (Human Phenotype Ontology, HP_0001845)
Link: http://compbio.charite.de/hpoweb/showterm?id=HP:0001845
